# hydrolase activity, acting on carbon-nitrogen (but not peptide) bonds, in linear amides

Organism: Candida parapsilosis CDC317
Source: Gene Ontology annotations
Aspect: molecular function
Evidence codes: IEA electronic annotation

Catalysis of the hydrolysis of any non-peptide carbon-nitrogen bond in a linear amide.

Genes annotated directly: enables, IEA (4):
- NIT2 (putative hydrolase)
- CPAR2_200900 (carbon-nitrogen hydrolase family protein)
- CPAR2_404920 (uncharacterized protein)
- YDC1 (alkaline dihydroceramidase)

Further genes annotated to more specific terms (5):
CPAR2_401690 CPAR2_803900 DAC1 HDA1 RPD31

Identifier: GO:0016811
Parent terms: is a hydrolase activity, acting on carbon-nitrogen (but not peptide) bonds
Child terms with annotated genes: ureidoglycolate hydrolase activity (1); N-acetylglucosamine-6-phosphate deacetylase activity (1); histone deacetylase activity, hydrolytic mechanism (3)
